Organism: Homo sapiens
Source: Enrichr library Rare Diseases AutoRIF Gene Lists
Set type: genes associated with a disease
Resource: https://amp.pharm.mssm.edu/geneshot/

Genes (182):
PRKDC, ADAMTS2, CGA, PCNA, PIEZO2, CHST14, PTEN, CCN1, MLH1, CEP57L1, MEGF10, B3GALT6, HNF1B, ACACA, SPP1, CA2, HSPG2, FBN1, WDR35, ROBO2, ACR, RAD52, GLI1, RXFP2, CRP,
RXFP1, RRH, COL5A3, CCN2, TGFBR2, FN1, XRCC4, SCARF2, CUL7, HP, IL16, GDF6, VIP, SELENON, CCBE1, ELN, NANOG, CHCHD10, DCHS1, RAD51, ARC, MUS81, SKI, COL3A1, SMAD2,
ILK, MSN, GABRB3, FAT4, COL6A3, EPCAM, PKD1, BRCA1, KY, COL6A1, C2, SLC2A10, NSD1, ZNF469, AFP, KIF22, EZH2, SLC6A9, RYR1, COL2A1, BRCA2, SEC24D, SMAD3, HAS2, CSGALNACT1,
NIN, LRP5, LHX1, MTM1, ATXN3, COL15A1, COL1A1, COL5A1, DNMT1, SNAI1, CAPN3, STEAP4, ACTA2, FMR1, BAX, LTBP1, RAD54B, COIL, MARCO, HOXB9, PLOD1, SACS, TNXB, MMP3, LOXL3,
TRPV4, MYC, XRCC6, HRAS, NTS, COL6A2, H2AX, XYLT1, XRCC5, PDGFB, PRDM5, OSTF1, RYR3, EXOC6B, ERG, PKD2, COL5A2, MMP1, RYR2, ADAM8, FBN2, GALNS, COL1A2, AGA, SRI,
C3, TGFB2, TBL1XR1, FKBP14, CANT1, IGF1R, KIT, ATP2B4, AEBP1, FAS, OBSL1, SNRPN, B3GAT3, BRAF, MDC1, PYCR1, CAST, TNXA, MATN1, CTTNBP2, IFT43, EFEMP2, B4GALT6, CHPF, CX3CR1,
TGFB3, SSB, PMS2, PIP, C5, ALDH18A1, TGFBR1, SOX17, TNC, MANEA, DCN, C6, CEP57, BMPER, STRADA, GDF15, PNP, MAF, GALT, DNMT3B, GAL, B4GALT7, LAMA5, POLE2, MEN1,
CCDC8, ATM, TMPRSS2, DNMT3A, ACE, ADAMTS5, MALL

Set: Joint laxity familial
